# Postaxial acrofacial dysostosis ORPHA:246

Organism: Homo sapiens
Source: Enrichr library Orphanet Augmented 2021
Set type: genes associated with a disease
Resource: http://www.orphadata.org/

Genes (101):
A1BG, ABHD1, ACSF3, ADAT2, AFMID, AGXT, APOF, C12orf43, CA5A, CCDC150, CCL16, CMSS1, COG8, CYB5R5, CYP1A2, CYP3A43, DDX19A, DDX55, DHODH, DLEU1, EXOSC2, FXN, GEMIN6, HAMP, HAUS8,
HRG, HYKK, KICS2, KLHDC4, L2HGDH, LEAP2, LIAS, METTL21A, METTL2B, MMACHC, MPLKIP, MRPL48, MRPS25, MRPS5, MRRF, MSH5, MTFMT, MTHFD1, MTO1, MTPAP, NDUFAF6, NIT2, NOL9, NOM1, NR1I3,
NSUN4, NSUN6, NUDT6, NUP88, ORC6, PAAF1, PCBD2, PIGL, POLR1G, POLR3K, PSMG4, PTCD1, PTCD2, PTCD3, PUS1, RABEPK, RAD51D, RBM28, RCL1, RDH16, RFT1, RPAIN, RPUSD3, RRP8, SCLY,
SCO1, SFXN2, SHMT1, SLC27A5, SMYD4, SPRYD4, STAG3L2, STAG3L3, SUPV3L1, SWSAP1, TAF8, TAMM41, TARS2, TFAP4, TFR2, TIMM23B, TIMM50, TMEM192, TRUB2, TSEN2, UMPS, WDR12, XPNPEP3, XYLB, ZNF169,
ZNF7
